GO term: ceramide metabolic process
Species: Candida albicans SC5314
Database: Gene Ontology annotations
Description: The chemical reactions and pathways involving ceramides, any N-acylated sphingoid.
Identifier: GO:0006672
Synonyms: ceramide metabolism
Parent terms: is a sphingolipid metabolic process
Child terms with annotated genes: glycosylceramide metabolic process (3); ceramide biosynthetic process (9); ceramide catabolic process (1)
Aspect: biological process
Evidence codes: IBA biological aspect of ancestor; IEA electronic annotation

Genes annotated directly (2):
- ORM1 (sphingolipid homeostasis protein): involved in, IBA
- YDC1 (alkaline dihydroceramidase): acts upstream of or within, IEA

Further genes annotated to more specific terms (8):
CAALFM_CR08640CA, DES1, HSX11, LAC1, LAG1, LCB2, MTS1, SLD1
